MP:0003699 abnormal female reproductive system physiology
Mus musculus, Enrichr library MGI Mammalian Phenotype 2017

Set type: genes associated with a phenotype

Genes (18):
- Agr2 (anterior gradient 2)
- C3 (complement component 3)
- Cenpb (centromere protein B)
- Eef2k (eukaryotic elongation factor-2 kinase)
- Esr1 (estrogen receptor 1 (alpha))
- Fut2 (fucosyltransferase 2)
- Gnrh1 (gonadotropin releasing hormone 1)
- Gnrhr (gonadotropin releasing hormone receptor)
- Gpr3 (G-protein coupled receptor 3)
- Ido1 (indoleamine 2,3-dioxygenase 1)
- Ifng (interferon gamma)
- Ncoa3 (nuclear receptor coactivator 3)
- Pcsk6 (proprotein convertase subtilisin/kexin type 6)
- Postn (periostin, osteoblast specific factor)
- Ranbp9 (RAN binding protein 9)
- Rora (RAR-related orphan receptor alpha)
- Tet1 (tet methylcytosine dioxygenase 1)
- Tnf (tumor necrosis factor)
